# cellular response to acid chemical

Organism: Homo sapiens
Source: Harmonizome dataset GO Biological Process Annotations 2015
Set type: biological process

Any process that results in a change in state or activity of a cell (in terms of movement, secretion, enzyme production, gene expression, etc.) as a result of a stimulus by the chemical structure of the anion portion of the dissociated acid (rather than the acid acting as a proton donor). The acid chemical may be in gaseous, liquid or solid form. (Gene Ontology, GO_0071229)

Genes (148):
- ABCA1 (ATP binding cassette subfamily A member 1)
- ABL2 (ABL proto-oncogene 2, non-receptor tyrosine kinase)
- ADCY6 (adenylate cyclase 6)
- ADD1 (adducin 1)
- ADNP2 (ADNP homeobox 2)
- AKR1C1 (aldo-keto reductase family 1 member C1)
- AKR1C2 (aldo-keto reductase family 1 member C2)
- AKR1C3 (aldo-keto reductase family 1 member C3)
- AKR1C4 (aldo-keto reductase family 1 member C4)
- ALDH1A2 (aldehyde dehydrogenase 1 family member A2)
- APOB (apolipoprotein B)
- AQP1 (aquaporin 1 (Colton blood group))
- AQP2 (aquaporin 2)
- ASIC2 (acid sensing ion channel subunit 2)
- ASS1 (argininosuccinate synthase 1)
- AVPR1A (arginine vasopressin receptor 1A)
- BCL2L1 (BCL2 like 1)
- BRINP1 (BMP/retinoic acid inducible neural specific 1)
- BRINP2 (BMP/retinoic acid inducible neural specific 2)
- BRINP3 (BMP/retinoic acid inducible neural specific 3)
- CAPN2 (calpain 2)
- CCL2 (C-C motif chemokine ligand 2)
- CCNB1 (cyclin B1)
- CDH1 (cadherin 1)
- CEBPB (CCAAT enhancer binding protein beta)
- COL16A1 (collagen type XVI alpha 1 chain)
- COL1A1 (collagen type I alpha 1 chain)
- COL1A2 (collagen type I alpha 2 chain)
- COL3A1 (collagen type III alpha 1 chain)
- COL4A1 (collagen type IV alpha 1 chain)
- COL5A2 (collagen type V alpha 2 chain)
- COL6A1 (collagen type VI alpha 1 chain)
- CPEB1 (cytoplasmic polyadenylation element binding protein 1)
- CPEB3 (cytoplasmic polyadenylation element binding protein 3)
- CPEB4 (cytoplasmic polyadenylation element binding protein 4)
- CPS1 (carbamoyl-phosphate synthase 1)
- CPT1A (carnitine palmitoyltransferase 1A)
- CYBA (cytochrome b-245 alpha chain)
- CYP26A1 (cytochrome P450 family 26 subfamily A member 1)
- CYP26B1 (cytochrome P450 family 26 subfamily B member 1)
- DGAT2 (diacylglycerol O-acyltransferase 2)
- DNMT1 (DNA methyltransferase 1)
- DNMT3A (DNA methyltransferase 3 alpha)
- DNMT3B (DNA methyltransferase 3 beta)
- E2F1 (E2F transcription factor 1)
- EDN1 (endothelin 1)
- EGFR (epidermal growth factor receptor)
- EGR1 (early growth response 1)
- EPHA3 (EPH receptor A3)
- FFAR2 (free fatty acid receptor 2)
- FFAR3 (free fatty acid receptor 3)
- FZD10 (frizzled class receptor 10)
- FZD4 (frizzled class receptor 4)
- FZD7 (frizzled class receptor 7)
- GNB1 (G protein subunit beta 1)
- GNG2 (G protein subunit gamma 2)
- HOXA1 (homeobox A1)
- HOXA2 (homeobox A2)
- HTRA2 (HtrA serine peptidase 2)
- IPO5 (importin 5)
- KCNK4 (potassium two pore domain channel subfamily K member 4)
- KMT2E (lysine methyltransferase 2E (inactive))
- KRT13 (keratin 13)
- LAMTOR1 (late endosomal/lysosomal adaptor, MAPK and MTOR activator 1)
- LAMTOR2 (late endosomal/lysosomal adaptor, MAPK and MTOR activator 2)
- LAMTOR3 (late endosomal/lysosomal adaptor, MAPK and MTOR activator 3)
- LAMTOR4 (late endosomal/lysosomal adaptor, MAPK and MTOR activator 4)
- LAMTOR5 (late endosomal/lysosomal adaptor, MAPK and MTOR activator 5)
- LEP (leptin)
- LTK (leukocyte receptor tyrosine kinase)
- LYN (LYN proto-oncogene, Src family tyrosine kinase)
- MDM2 (MDM2 proto-oncogene)
- MMP2 (matrix metallopeptidase 2)
- MMP3 (matrix metallopeptidase 3)
- NDUFA13 (NADH:ubiquinone oxidoreductase subunit A13)
- NEURL1 (neuralized E3 ubiquitin protein ligase 1)
- NR1H4 (nuclear receptor subfamily 1 group H member 4)
- NSMF (NMDA receptor synaptonuclear signaling and neuronal migration factor)
- NTRK3 (neurotrophic receptor tyrosine kinase 3)
- OGT (O-linked N-acetylglucosamine (GlcNAc) transferase)
- OR51E2 (olfactory receptor family 51 subfamily E member 2)
- OSR1 (odd-skipped related transcription factor 1)
- PAX2 (paired box 2)
- PAX6 (paired box 6)
- PDGFB (platelet derived growth factor subunit B)
- PDGFC (platelet derived growth factor C)
- PDGFD (platelet derived growth factor D)
- PDGFRA (platelet derived growth factor receptor alpha)
- PDK3 (pyruvate dehydrogenase kinase 3)
- PDK4 (pyruvate dehydrogenase kinase 4)
- PHC1 (polyhomeotic homolog 1)
- PID1 (phosphotyrosine interaction domain containing 1)
- PKD2 (polycystin 2, transient receptor potential cation channel)
- PPARG (peroxisome proliferator activated receptor gamma)
- PPARGC1A (PPARG coactivator 1 alpha)
- PTGDR (prostaglandin D2 receptor)
- PTGER2 (prostaglandin E receptor 2)
- PTGFR (prostaglandin F receptor)
- PTK2B (protein tyrosine kinase 2 beta)
- PTK6 (protein tyrosine kinase 6)
- PTK7 (protein tyrosine kinase 7 (inactive))
- RARA (retinoic acid receptor alpha)
- RARG (retinoic acid receptor gamma)
- RET (ret proto-oncogene)
- RPTOR (regulatory associated protein of MTOR complex 1)
- RRAGA (Ras related GTP binding A)
- RRAGB (Ras related GTP binding B)
- RRAGC (Ras related GTP binding C)
- RRAGD (Ras related GTP binding D)
- RXRB (retinoid X receptor beta)
- SERPINF1 (serpin family F member 1)
- SETX (senataxin)
- SFRP1 (secreted frizzled related protein 1)
- SH3BP4 (SH3 domain binding protein 4)
- SIPA1 (signal-induced proliferation-associated 1)
- SLC38A9 (solute carrier family 38 member 9)
- SLC6A4 (solute carrier family 6 member 4)
- SNCG (synuclein gamma)
- SNW1 (SNW domain containing 1)
- SOCS1 (suppressor of cytokine signaling 1)
- SOX9 (SRY-box transcription factor 9)
- SRC (SRC proto-oncogene, non-receptor tyrosine kinase)
- SREBF1 (sterol regulatory element binding transcription factor 1)
- STRA8 (stimulated by retinoic acid 8)
- TBX1 (T-box transcription factor 1)
- TESC (tescalcin)
- TNC (tenascin C)
- TNF (tumor necrosis factor)
- TNFSF4 (TNF superfamily member 4)
- TWF2 (twinfilin actin binding protein 2)
- UBR1 (ubiquitin protein ligase E3 component n-recognin 1)
- UBR2 (ubiquitin protein ligase E3 component n-recognin 2)
- WNT10B (Wnt family member 10B)
- WNT11 (Wnt family member 11)
- WNT2 (Wnt family member 2)
- WNT3 (Wnt family member 3)
- WNT3A (Wnt family member 3A)
- WNT5A (Wnt family member 5A)
- WNT5B (Wnt family member 5B)
- WNT6 (Wnt family member 6)
- WNT7B (Wnt family member 7B)
- WNT8B (Wnt family member 8B)
- WNT9A (Wnt family member 9A)
- WNT9B (Wnt family member 9B)
- XBP1 (X-box binding protein 1)
- XRCC5 (X-ray repair cross complementing 5)
- ZEB1 (zinc finger E-box binding homeobox 1)
- ZNF35 (zinc finger protein 35)

Link: http://amigo.geneontology.org/amigo/term/GO:0071229
